Organism: Homo sapiens
Source: TargetScan Human 7.2
Method: predicted from conserved seed matches in 3' UTRs; 8mer sites are usually the strongest, then 7mer-m8 and 7mer-A1

Predicted targets whose best site is 7mer-a1 (170):
ABR, ACVR1C, AGFG1, AGO1, AHCY, AKAP5, AMD1, ANKRD40, ANKS1A, AP1AR, AP4E1, ARMC8, AZIN1, BEND4, BHLHE40, BLTP3B, BTAF1, C12orf56, C16orf95, C1QTNF7, CACUL1, CADM1, CAND1, CASKIN2, CBL,
CBX3, CCDC171, CDH11, CEP85L, CERS5, CLMN, CLPX, CTSV, CUL3, CYFIP1, DGAT2, DKK2, DMRTA2, DOCK11, DSTN, EFR3B, EIF1, ELL, ENSG00000131152, ERBB4, ETV3, EYA3, FAHD2A, FAM117B, FAM184B,
FAM204A, FBXO21, FLJ00388, FLRT2, FOXD1, FOXD3, FXR1, GATA6, GDF6, GFI1, GFRA1, GJB1, GMFB, GNG2, HCN1, HELZ, HNRNPU, IL1RAPL1, IMMT, IQGAP2, IREB2, KANSL2, KIF4A, KLF7, KLHDC10,
KREMEN1, LARP4B, LCA5, LEPROTL1, LIN52, LINC01620, LPIN2, M6PR, MAPK6, MARCKS, MELK, MFSD2A, MGAT5, MICOS10, MON2, MXI1, NEGR1, NFAT5, NHSL3, NR6A1, NUMA1, ORC6, OSM, PAPOLG, PCDH8,
PCNP, PCSK5, PDE4D, PIK3CA, PIK3CB, PKIA, PKNOX2, POMT2, PPIL4, PPTC7, PRDM16, PTP4A1, RAB18, RAB21, RAB9A, RAP1A, RAP2B, RGS7BP, RIC1, RPAP3, RSRC2, SACK1F, SAMD4B, SAMD8, SBF2,
SCAI, SDAD1, SERTAD4, SIK2, SLC23A2, SLC30A8, SLC44A1, SMIM14, SP3, SPATA13, SPOCK2, SRPK2, STOX2, STYX, SYTL3, TEAD1, TENM1, THBS1, TLNRD1, TMEM236, TMEM237, TMEM242, TOR1B, TPD52, TRABD2B,
TRPM7, TTLL7, UBA2, UBB, UBXN2A, UNC119B, USP14, USP15, USP38, VAPA, VSTM4, WDR41, WDR75, WRNIP1, YIPF4, ZBTB20, ZDHHC2, ZNF507, ZNF703, ZNRF2

Predicted targets whose best site is 7mer-m8 (374):
ADGRB3 RBFOX1 PPARGC1B HERPUD1 GABRA1 PTPN3 PBX3 NEMP1 KCNA4 RRAGC RALGAPA2 PAK5 SF1 SLC10A7 MFAP3L UNC80 ZNF207 ARHGEF2 TDRD6 TNIK CFL1 ZFY RNF115 KMT2E DCUN1D1
PDE7A CORO1C GUF1 PANK3 MLLT6 ADAM9 DDX52 PHOX2B ST8SIA3 LDLRAD4 PROX1 CYP26B1 ZNF292 MAML2 ATRN MGA ARIH1 CA5B SEPTIN3 DCP2 TRAK2 KLHL8 RORA RNF125 TMEM203
METTL9 ADARB2 SLC16A14 PDE5A RSPO2 CPEB2 GNAO1 CILK1 DOCK7 TXLNB SCN2B CCAR1 ADGRA2 FBXO34 LRRN1 BRK1 PURB ACVR2B SCOC CTH MYSM1 PYURF MIA2 BCL7A RWDD2B
NPTN CCN1 SHC3 CBX5 SF3B3 ZNF281 CDS2 SMIM7 NACC2 ROR2 AC012215.1 CYLD NRXN3 BACH2 IPO5 GALNT1 NWD2 ANTXR2 KLF3 ZFAND5 FBXO47 MINAR1 COX7B LMO1 TWIST1
DDI2 HECA LEAP2 ARL5B SUGP1 ADCY6 E2F7 ARL6 PBX1 ACTR10 ARID3B PDAP1 TSC1 CXADR RABGEF1 DNAJC5 FAM222A POC1B-GALNT4 IQCJ-SCHIP1 GRM1 MLXIP PTRH2 NIPBL PPP1CB DENND5B
ZC3H11A AASDHPPT DRGX NPTXR GRIN2A ARNT2 INO80C VAPB ZSWIM1 VCPIP1 C1GALT1 SIAE DMC1 SMAD7 PDXDC1 DCP1A HIPK2 RBM26 ELAVL4 ARHGAP26 PRDM10 HAPLN1 LPP APPBP2 BCKDHB
NME6 BTG1 FAM76A EPB41 HSPA13 ARHGAP35 CHRNE CENPO RORB LAMP5 SLC5A3 EPC2 NFATC2 SNTB1 DNAJB1 MTCH2 PPP2R2C EGR1 KCTD10 RHOQ TENT5C GFPT1 YTHDC1 NALF2 SLC16A6
EMC1 TNFSF15 MEGF9 TNS3 CREBL2 MTHFD1L EEF1A1 KRAS SLC30A5 PYGO1 TRIM71 KPNA4 ENAH TM7SF3 DNAJB5 MAP2K6 HEPHL1 PCSK1 EPG5 PSPC1 KLHL11 CEP15 ATXN3 EYA4 MSL2
FOXJ2 SLC9A8 TOB2 SHANK3 CTDSPL2 NAALADL2 GRM8 MIDEAS PCGF5 CELF2 ZNF664 ANKRD13C KARS1 TBC1D1 SLITRK3 RAB11A TNRC6B SEMA4C SIX2 PAFAH1B2 NKRF MARK2 SYPL2 SIRPA SOWAHA
ENOX2 RBM18 ZFP36L2 PTEN ANKRD50 SEPTIN11 NUDT21 ZIC2 ZNF697 ATP11A TBC1D9 ATP6V1A SCP2 OSBPL3 TSPAN14 CPEB4 UBE2J1 TMEM168 GPBP1 SS18L1 MTF2 WNK3 VCAN TRPM3 ERLIN2
CAMK2G ATL2 TGIF2 LRRC8D TMEM151B MAPK1 RASSF8 SPIN1 EN2 SLC26A9 WDFY2 MEIS2 OCLN EXOSC2 TOX UBR3 SDF2L1 B3GALT1 SEL1L PKNOX1 PCYOX1 ABHD13 SNAP25 MLF1 GPR180
YTHDF2 KLHL26 BIRC6 JDP2 FBXO33 PLXNC1 COL16A1 PEG3 AP5M1 TMEM120B SLC25A12 SCHIP1 FAXC SLAIN1 PTPRD ZNF24 ASXL3 ZCCHC14 NPAS3 CPD G3BP1 UBXN2B FOXB1 LRRC8A NCKAP1
ZNF652 POLA2 SNX30 IPPK CLCC1 CREBBP HIC2 ACOX1 CHN1 HMGB2 EMSY CDK14 SCARF1 ELAVL2 IL33 INHBA NHLRC2 DNAJB14 PEAK1 TUSC3 IL1A CUL4B TMEM106B LMO3 EIF2AK4
CLOCK RP2 CEP41 ZNF644 BAZ2B MTF1 KMT2A PTGR2 GPT2 DDX3X CRK KDM5A BMP2 PWWP2A NUCLEOLIN RTCB ZDHHC3 EPS8 RASSF2 KDM5B ZFX FBXL3 NCK2 SENP7 PPARGC1A
FHIP1B TTBK1 PJA2 SERTM1 C2orf68 SHISA9 ENTREP3 SLC31A1 KCND3 TAF9B ARL4A PCF11 CEMIP GREM1 UNC5D NUP43 SMIM15 DYNC1LI2 DR1 VAV3 PODXL RTKN2 CHSY3 TCF7L2

Predicted targets whose best site is 8mer (213):
GNAQ, MAP7, SLAIN2, MTA1, RRAGA, SH3GLB1, PLA2G4A, TCERG1, KIN, HSPA12A, SPPL2A, ERAS, MAF, DMXL2, BTBD3, LRP6, GPR3, CLVS1, CASK, APLF, HMGA2, PCDHAC1, COPS2, GABRB2, GPCPD1,
PLG, EEIG1, SYNCRIP, CAB39, SERPINI1, FGF12, RABL3, SRSF10, DNAJC10, ZBTB34, LCP1, FKBP4, KCNS2, ONECUT2, PRKG1, SRSF7, PRKAA2, SLC35F1, CACNB4, GRM5, ZFHX4, PDS5B, TSPAN7, PCDHA13, TNFRSF11A,
HNMT, NFIB, NMT2, PCDHA3, EEF2KMT, TAF13, HAPSTR1, SENP1, IL10, EEA1, TP53INP1, FMO3, HS3ST3A1, SLC38A9, PCDHA9, PLAG1, RASAL2, PHIP, PCDHAC2, DDX46, IPMK, ZNF451, ID4, DCAF17, KCNA3,
PCDHA10, STT3B, ERLIN1, CCDC88C, RNF13, RCHY1, SOS1, AKAP6, RRAGD, PLEKHA3, EIF4A2, WASL, EIF4E3, FZD4, PCDHA6, FOXP2, MACIR, CYP3A5, DIP2C, LIFR, PCDHA2, MARVELD1, PCDHA1, GAPVD1, GPR137B,
GRIK2, RBM27, UBE2W, FIGN, KCTD12, CGGBP1, SLC38A4, SENP2, UBE2T, SAMD4A, TMEM200C, HGF, CTDSPL, HAUS3, UBE2M, HEG1, NOL4, CALB1, CREBRF, CCNJ, RNF141, IKZF3, PIAS1, MARCHF6, PCDHA7,
IGFBP4, KCNK10, DCLK1, STRBP, SIRT1, RSBN1, ING5, LHX9, GID4, PAWR, AHCTF1, COQ8A, MRPL22, ZBTB43, DBT, KCNE3, ZBTB4, BICD1, MTARC2, ZZZ3, RAB30, DNAL1, FOXP1, PCDHA12, ING1,
HS6ST1, RBM47, SON, PTGR3, PCDHA11, HSPA4L, KCNA1, ZNF704, ZNF436, PCDHA4, PCDHA5, KCNQ3, LMTK2, MSI2, REPS2, SYNE1, TLK2, PDIK1L, BNC2, DYRK2, CNNM2, PCDHA8, AK3, RIMBP3C, ABCD2,
GRAMD4, DLX1, METAP1, ITGB8, MATR3, FHIP1A, EML5, TLL1, ERVMER34-1, TRIM39, CYB5R4, GJC1, CDH2, DLGAP2, NANP, TNFSF11, FNDC3B, GK5, VKORC1L1, METAP2, KLHL5, CTTNBP2NL, AMER2, TNPO1, UNKL,
ZNF638, FAM86C1P, FMNL2, YOD1, FAM117A, HEY2, SLC12A5, RNF2, NR1D2, ZNF106, TOGARAM1, FNIP2, PCBP1

microRNA family: miR-543
